# decreased protein secretion during vegetative growth

Organism: Schizosaccharomyces pombe
Source: PomBase single-locus phenotype annotations

A cellular process phenotype observed in the vegetative growth phase of the life cycle in which the occurrence of protein secretion is decreased.

Genes whose perturbation gives this phenotype (13):
- sec3 (exocyst complex subunit Sec3): sec3delta (deletion, Enzyme assay data) PMID:22768263; sec3-913 (amino_acid_mutation, Not assayed or wild type, Enzyme assay data) PMID:22891673; sec3-2 (amino_acid_mutation, Not assayed or wild type, Enzyme assay data) PMID:22768263; 1 more
- sec8 (exocyst complex subunit Exo4): sec8-1 (partial_amino_acid_deletion, Not assayed or wild type, Enzyme assay data) PMID:21652630
- csn1 (COP9/signalosome complex subunit Csn1): csn1delta (deletion, Enzyme assay data) PMID:21850271
- gos1 (SNARE protein Gos1): gos1delta (deletion, Enzyme assay data) PMID:21850271
- cdc42 (Rho family GTPase Cdc42): cdc42-L160S (amino_acid_mutation, Not assayed or wild type, Enzyme assay data) PMID:21899677
- end4 (clathrin adaptor End4): end4delta (deletion, Enzyme assay data) PMID:21652630
- vps1302 (lipid transfer protein): vps1302delta (deletion, Enzyme assay data) PMID:21850271
- clc1 (clathrin light chain Clc1): clc1+ (wild_type, Knockdown, Western blot assay) PMID:23977061
- lsg1 (Lsk1 complex gamma subunit lsg1): lsg1delta (deletion, Enzyme assay data) PMID:21850271
- myo52 (myosin type V): myo52delta (deletion, Enzyme assay data) PMID:21652630
- rho3 (Rho family GTPase Rho3): rho3delta (deletion, Enzyme assay data) PMID:21652630
- csn2 (COP9/signalosome complex subunit Csn2): csn2delta (deletion, Enzyme assay data) PMID:21850271
- ypt2 (GTPase Ypt2): ypt2-V20N (amino_acid_mutation, Not assayed or wild type, Other) PMID:8298192

Identifier: FYPO:0000538
Synonyms: reduced protein secretion during vegetative growth
Parent terms: is a abnormal protein secretion during vegetative growth; is a decreased protein transport during vegetative growth
